Organism: Rattus norvegicus
Source: Gene Ontology annotations
Aspect: molecular function
Evidence codes: IBA biological aspect of ancestor

Genes annotated directly (1):
- Lipt1: enables, IBA

GO term: lipoyltransferase activity
Catalysis of the reaction: (R)-lipoyl-5'-AMP + L-lysyl-[lipoyl-carrier protein] = (R)-N6-lipoyl-L-lysyl-[lipoyl-carrier protein] + AMP + 2 H+.
Identifier: GO:0017118
Parent terms: is a acyltransferase activity, transferring groups other than amino-acyl groups
